Organism: Homo sapiens
Source: DoRothEA, low-confidence levels D and E
Confidence scale: A (highest, curated) to E (lowest, predicted from motifs or co-expression)

Confidence E, negative mode of regulation (3):
PAX2, PLCE1, PTEN

Confidence E, positive mode of regulation (543):
ZNF541, ABI3BP, SNX33, IFNA8, PBLD, LANCL3, FOLH1, CBLIF, PMEPA1, VCX, TMTC1, FEZF2, RBBP8, DOCK5, MIR1915HG, CCT8L2, DECR2, GARIN2, RPL19, CCDC77, ZNF768, SUGCT, OR8K5, USP47, SRY,
GPR6, RPRD1B, PPP1R2C, SLC7A2, SEPHS2, TRAPPC13, OLIG1, USP8, BAG4, HYDIN, ETV4, RXFP2, SERPINB9, TEX55, CMTR2, GPBP1, PLEKHG7, OR52N4, ANKRD55, SST, OR4C11, NEFM, ERCC1, NRG3, TC2N,
ZFAND5, LMBRD1, NCOA6, LCE1E, CACNG7, CD109, SLC1A2, DCC, EVX1, FABP7, AVP, SLAIN2, SLC6A16, TNR, AQP4, PGC, ELMO1, COL11A1, SLC4A8, GABRA5, CYRIA, JAZF1, MTMR10, TMEM196, VCX3B,
DECR1, VSTM2B, RTN4, CMPK2, PATJ, JPH3, DUSP21, MYOF, IL33, UBE2Q2, ERICH3, DEFB123, MOG, LTB4R2, ZMIZ2, ANKRD30A, STON1-GTF2A1L, GJB6, OR51Q1, ZNF273, RALYL, MEIS1, PDZRN4, LIX1, APPL1,
CCNL2, ABCC4, ANKRD34B, CCNT1, PDYN, OR9Q1, IFNB1, PPFIA2, OR51B6, CTXN3, NIN, DBF4, ARPP21, ARFGAP3, CSN3, SEL1L3, NHS, VSTM2A, TMCC3, VHL, OR6C68, POSTN, CLEC2A, NLRP8, C15orf40,
ARRDC3, FBXL2, LY6G5B, PTH, NEFL, ARHGEF28, C1orf185, CCDC102B, MYH13, HTR2C, GNGT1, S100A7, FOXG1, ZACN, FAM13A, CALN1, MDC1, ZNF638, KIF6, PPP3CC, GREM1, ZNF417, KIF23, LRRIQ1, CUL9,
PRPF39, LCA5L, MOBP, MRPS27, MTHFR, C14orf180, SETMAR, SOX11, ERCC5, KCNJ9, CCER1, TOMM7, ANO5, CPLX2, MS4A6E, SEMG2, RBFOX1, RBL2, PPP1R17, GKN1, TTC19, MX1, GPR142, SMC1B, MTMR3,
DENND2B, PIGA, SGCZ, TTLL7, NOB1, SPACA1, NIPSNAP3A, TMEM68, MYBPC3, TMEM235, KIF2B, CABYR, GPATCH11, TRRAP, ADAMTS12, WAC, FAM229A, VCF1, SLC22A24, RPH3A, SYK, CAMKV, PTGFR, ZNF662, SYNPR,
MYLK4, STAM, SCMH1, RCBTB2, SIX3, YLPM1, NUTM2G, RRP12, DSG1, OLIG2, LRRC10, CCDC81, CDH2, ST8SIA3, LRTM2, MYSM1, GABRA6, UGGT2, MID1, DMD, BCL2L13, GBP2, HPCA, TMEM132D, C2orf68,
CABLES1, AP4E1, POTEC, SMAD3, ZNF587, IQGAP2, UNCX, CSN1S1, PDE4D, XRRA1, SENP6, USP25, PCP2, MTNAP1, PRKCG, PARVB, MRPL27, BARHL2, FJX1, PGBD1, VPS54, NDUFS6, ABCC9, UBR4, TUNAR,
PCBP3, TNNC2, KTI12, GABRA1, TSC22D1, CSF2RA, DCDC1, ZDHHC22, SLC22A6, ZNF747, MLC1, NXPH1, SLC9A4, FOXP1, POLH, ECHDC3, DICER1, IQCF3, BRIP1, HMGCS1, NUTM2F, HSD17B1, CHD7, KLRK1, DIRAS2,
ZMYM4, SUPT20H, ISCA2, USO1, MRTFB, UACA, PDPR, CAT, CADPS, TRIT1, IFI27L2, CLRN2, TUBB2B, PRKAR1A, TINAG, ADAM17, SOHLH1, ADGB, UBAP2, OR4K14, C21orf91, HPCAL1, POLR3K, MTURN, CCDC70,
OR2C1, DNAJC28, LRRC17, FERMT1, FAM9A, LHX2, ADAM28, EGFLAM, NEK9, NEUROD6, LYPLA1, OTX1, ZSCAN25, SLC2A11, EXOC5, UNC79, ERH, HLA-DQB2, R3HDM2, GFAP, CDKL1, MAPK10, C8orf48, DDX5, LIPJ,
KPNA2, PFKP, ITGAM, CASP14, TBR1, YIPF6, TNPO1, PRKG1, MCM10, PMCH, EHF, INA, SPTBN1, CDK11A, DDN, PHRF1, MEF2A, CPN1, EIF4G3, PLEKHA7, SETD2, DDX19A, RIT2, KCTD4, USP9Y,
RHOBTB1, LRFN2, VAPA, RIOK1, SLCO1B1, EPHA3, ZNF679, OSBPL5, HYCC1, SPMIP9, KITLG, NUSAP1, CACNG2, ERO1A, ACACA, PLPPR1, TH, CLDN12, NTSR2, SMARCB1, SLC43A1, LMNTD1, TNKS, USP54, SAXO5,
OR2AT4, DCLRE1C, TMEM184A, VSNL1, SLCO1A2, CFAP107, HTR5A, CELF5, RPN2, RPS6KB1, POF1B, GLIS3, RIC3, KRT3, DOCK7, ARHGAP21, SLC32A1, EPHA10, ANO10, HOMER2, RAPGEF3, ESR2, BNC2, DSCAM, PRKCZ,
SMIM15, MAGEB18, SNCB, CACNG3, GABRG2, MFGE8, GALNT1, CNGB1, PTHLH, KMT5C, DMGDH, NAIP, OR7D2, LRRC47, SLC46A3, DTNA, PRORY, FGL2, ZNF536, RDH12, ATP6AP1L, JDP2, MIOS, TOX2, POLG2,
DNAJC16, RFX4, ABCB5, IL6ST, SOX21, OR10Q1, LHX1, KLHL33, KCNJ4, ADAT1, MUC7, ESD, GJC1, C2orf80, ZNF337, ANKRD36B, POMGNT2, ALPI, SEPTIN9, CES5A, CSAD, LILRB1, ERC1, ATP1A3, PIEZO2,
OR13A1, RIMS2, EMC7, UNC45A, SMC6, RECK, NUP155, GLT1D1, C5orf22, KRT80, RNF212B, ANKRD36, PPP1R9A, PLPPR5, FAR2, HNRNPL, POU6F2, ARIH2, TAGLN3, CACNA1E, SPACA5, OR5W2, NCAN, EMSY, DGLUCY,
ERMAP, MIR9-1HG, PPEF1, RLBP1, TNNT1, SLC17A6, PRAMEF20, PRMT2, CLDN10, OPALIN, BANK1, OR2J3, GRIN1, DENND4C, TRIM23, UQCRHL, NT5C2, OTX2, GCNT7, CNGB3, MAD1L1, OR2J2, HOXA9, GAD2, AFM,
LY6H, PDCD6, DNMBP, ANKRD26, TMC3, CCDC32, RAET1L, KCNQ2, BANP, ZNF574, TOP1, ASAH1, WBP2NL, QSER1, CNTLN, ADGRF5, BMX, OTUD7A, NEIL2, ERCC4, CRH, ARHGAP45, GABRG1, CRYM, CLPSL1,
WWP1, FGD1, TBC1D5, TM9SF2, PMS2, ARL6, FCSK, SPHKAP, AMY2B, CDS1, ETNPPL, ARX, ZNF587B, ADH1C, CDK5R2, PGM1, SNRK, FBXL16

Transcription factor: NR2E1 (nuclear receptor subfamily 2 group E member 1)
